Gene list: Medial amygdalar nucleus, posterodorsal part, sublayer a
Species: Mus musculus
Database: Enrichr library Allen Brain Atlas
Set type: genes expressed above or below the brain average in a brain structure
Resource: http://www.brain-map.org/

Up-regulated or higher (301):
Acvr2a, Adam2, Adcy6, Add3, Aipl1, Ak2, Akap3, Aldh18a1, Aldh3b1, Aldh6a1, Alx3, Amigo3, Ankmy2, Ankrd27, Ankrd42, Ap1s2, Aplp1, Ar, Arhgap4, Arhgef16, Armc9, Bnc1, Atp12a, Rad54l, Aurkc,
Auts2, Bahcc1, Bend7, Btn2a2, C10ORF128, C11ORF65, C14ORF180, C15ORF39, C16ORF72, C19ORF81, C1qb, C4ORF26, C9ORF142, Calhm5, Cartpt, Casr, Cbl, Cblc, Cbx3, Ccdc146, Ccdc42, Ccin, Cckar, Ccl24, Cd163,
Cd300lf, Cd3e, Cdh13, Cdh16, Cdh4, Chek1, Chmp4c, Cinp, Ciz1, Commd8, Cpa3, Cpne2, Crim1, Cspg4, Cyb5b, Dbn1, Deup1, Dhcr7, Dhrs4, Dicer1, Disp3, Dnajc16, Dner, Doc2b, Dsg1a,
Dyrk1a, Ecel1, Ednra, Eefsec, Efna3, Egln2, Eif4a3, Enam, Ermap, Esr1, Esr2, Esyt3, Exosc5, F8, Fam53a, Fbxo10, Fbxo8, Fcer2a, Ffar2, Fgf8, Fjx1, Fkbp9, Fli1, Foxa1, Foxl1,
Fuz, Gabrb1, Gadd45b, Gata2, Gata3, Gdpd3, Get4, Gfod2, Gnaz, Gngt2, Gnpat, Gpr101, Greb1, Grik1, Gstz1, Gtf2f2, Hand1, Hdgf, Hes5, Hinfp, Hmgb4, Hnf1b, Hook3, Hspa1l, Ifi35,
Ift27, Ift56, Il17d, Il1f10, Il2rg, Ilf2, Inmt, Kcne4, Kdm4b, Klhl10, Klhl5, Kprp, Lamc1, Lcn2, Lenep, Lgals12, Lgals4, Lhx2, Lilra5, Lime1, Tgs1, Lman2l, Lpl, Lrit2, Lrrc10,
Lrrc25, Lsamp, Ltbp4, Lypd1, Mael, Map3k15, Marcksl1, Mbtd1, Memo1, Mfsd2a, Moxd1, Mrm2, Mrpl27, Mrps5, Mstn, Mtss2, Myh4, Mylk3, N4bp2, Necab2, Nectin1, Negr1, Nhsl1, Noc2l, Npas4,
Npy2r, Nr2f1, Nsun2, Nsun3, Nudt7, Nup160, Nup35, Nyx, Oma1, Opn1mw, Or14j1, Pak3, Paox, Papola, Pcdh18, Pcdha4, Pcdhb14, Pcgf6, Pde11a, Pdgfra, Pdlim1, Pdlim5, Pex5, Pglyrp3, Pias4,
Pigm, Pik3r5, Pip5k1b, Plagl1, Plxnc1, Pnck, Pnlip, Pnmt, Popdc1, Prg2, Prlr, Prpf3, Rab27a, Rab3gap2, Rag1, Rapgef4, Rasa1, Rassf8, Rbm18, Rcl1, Rdh12, Reep3, Rfc5, Rfx1, Rfx3,
Riok3, Rnf183, Rpl21, Runx3, S100g, Sart1, Scn5a, Sdk1, Sesn3, Sfswap, Sfxn1, Six1, Slc13a5, Slc18a1, Slc22a13, SLC22A24, Slc25a43, Slc29a3, Slc2a3, Slc2a9, Slc31a2, Slc5a3, Slco3a1, Slpi, Smc5,
Smg1, Smoc1, Son, Spem1, Spink1, Ssr3, Stc2, Sun5, Sypl2, Tekt3, Tent4b, Tfr2, Thbs3, Thra, Tlx1, Tmc4, Tmem100, Tmem128, Tmem215, Tmem240, Tmem64, Tmem82, Tmem9, Tox3, Trhr,
Trim24, Trim26, Trip4, Trmt6, Ttk, Txndc11, Tyr, Ucn3, Ucp2, Unc5d, Usp36, Vil1, Vrk2, Wfikkn2, Wnt5a, Xpnpep2, Yeats2, Zbtb34, Zdbf2, Zdhhc13, Zfp524, Zfp553, Zfp609, Zhx2, ZNF558,
Zng1

Down-regulated or lower (300):
Suclg1, Garin5a, Hcn2, Tppp2, Ergic2, Lrrc8c, Panx1, Zdhhc21, Lsg1, Myo3b, Nploc4, Pmepa1, Tsc22d3, Pkn3, Grid2ip, Ptger3, Ogg1, Cox6a1, ZNF519, Nanos3, Zfyve9, Llgl1, Arid3a, Ppp1r3f, Ndst4,
Hecw2, Yars2, Abcb9, Clec5a, Clybl, St8sia1, Pdcd6, Zkscan2, Timd4, Mul1, OR5J2, Zdhhc9, Clvs1, Msh6, LOC100129361, Ppp1cb, Haus2, Fastkd2, Gpr179, Cxcl3, Pdia5, Abca7, Fbxl17, Or1d2, Msh5,
Arpc2, Sgo2a, Rab31, Iars2, Slc61a1, C5ORF63, Phb1, Zdhhc16, Hexim2, Or51i2, Chaf1b, Fn3k, Pnliprp1, Zcchc3, Slc5a8, Dph3, Atg12, Ccdc18, Ceacam19, Sipa1l2, C9orf72, Eif5a2, Grem1, Rnf166, Nfkbid,
Gemin7, Map3k8, Xcr1, Ripk2, Ralb, Kat5, Stx6, LOC100506944, Zfp30, Adipor2, Fut4, Elovl6, Pygb, Ntrk1, Stxbp3, Yes1, Mob4, Gnb3, Ufsp2, Auh, Fam8a1, Psmb9, Mrpl47, Ndufb5, Cdan1,
Tnfsf14, C16ORF78, Pik3c2g, Rasa4, Zfp628, Pdcl3, Urod, Brd7, Arhgef15, Gys1, Rnf103, Stox1, Rab39b, Dedd2, Rtn4ip1, Ltc4s, Ndufaf2, Syt15, Cpm, Acmsd, Cacng7, Ephb1, Itfg2, Chtf18, Srl,
Marveld3, Tmem74, Tcirg1, Mybph, Chchd1, Pcdhga2, Sack1e, Fnip2, Krt71, Skic3, Krt80, Zkscan17, Plch1, Zfp354b, Slc10a1, Cerk, Itgb1bp1, Tbx3, Cox15, Slc25a39, Trim16, Klhl32, Pepd, Ndufs1, Plekhg3,
Mrpl34, H1f3, Lims1, Avl9, Bace1, Paqr8, Cdr2l, B4galt5, Acss2, Gatad1, TNFRSF10A, Coro6, Aspm, Trp53i13, Tonsl, B3gat3, Ghr, Kcnip4, Lrrc10b, C2ORF42, Kif13a, Tbc1d10c, Lpcat1, Trim7, Il7r,
Mospd2, Utp3, Fmnl3, OR2T8, Nxt2, Dkk4, Gp9, Idua, Ddx19a, C17ORF89, Cpeb2, Fhod3, Lipf, Vegfb, Ehmt1, Nme5, Ddx1, Snx6, Sytl2, Nfkbib, Snn, Vps36, Nsmaf, C17ORF67, Cyp24a1,
Pank2, Ccndbp1, Suox, Cdk5, Cep164, Lss, G6pdx, Plcl1, Ppm1b, Mepe, Pacsin3, Gga3, Bcar1, Reep1, Osbpl1a, Rasgrp2, Cast, Agrn, Tektl1, C1ql4, Gk, Scn4b, Mgat5, Ankrd34b, Ube2v2,
Cd82, Loxl3, Igsf21, Slc36a1, Marchf11, Asb5, Prkra, Ttll10, Tspan11, Actl6a, Zfhx4, Acyp2, Mxd1, Plcxd2, Polh, Adam11, Kdm5d, Timm23, Qtgal, Snrpd3, Lancl3, Klk4, Sprr1a, Chst4, Phox2a,
Jakmip2, Osgin2, Dgka, Cox7b, Nap1l4, Hydin, Tmem65, Acp6, Chpf, Anks1, Bche, Prpsap1, Sema7a, Zfp1, Ndufc1, Veph1, Or4m1, Ntaq1, Scrt2, Adamts1, Fam110d, Zbtb7a, Rassf4, Tbc1d8b, Ift70b,
Zbtb40, Agpat3, Glrx, Kcna1, Med21, Sec24a, Shcbp1, Rassf6, Rnf222, Gpr180, Pptc7, Cc2d1b, Exosc4, ZNF707, Pde1c, Ano10, Slc22a23, Asap1, Mapk11, Trmt112, Dand5, Lmf1, Aknad1, Ccdc138, Kcnj8
